Organism: Schizosaccharomyces pombe
Source: Gene Ontology annotations
Aspect: biological process
Evidence codes: IBA biological aspect of ancestor; IEA electronic annotation

Genes annotated directly: involved in, IBA (7):
csc2 rga8 rga9 gid1 naa25 imp2 cdc15

Genes annotated directly: involved in, IEA (4):
orb6, cap1, arp10, for3

Further genes annotated to more specific terms (152):
spo7, dis1, cnt5, mal3, plo1, wsp1, alp4, myo52, mto2, ypa1, ask1, peg1, SPOM_SPAC1687.14C, ppc89, alp1, scd1, arc5, myo51, rho4, acp1, lsb1, alp14, spa2, rho5, kms2,
efr3, gtb1, cdc4, arp3, ent1, ain1, pcp1, lsb4, rax2, ark1, mcp4, mod21, spo2, cut11, shk1, aim21, slm1, bbc1, shd1, nak1, klp6, bud6, rlc1, mzt1, end4,
csi2, alp21, ppk29, rng2, twf1, spn3, rdi1, spo13, ase1, ppk30, end3, wdr8, rho3, cdc42, dam1, myo2, cam1, spg4, nda2, klp2, cdc8, pom1, hob3, mid1, dhc1,
knk1, cdc48, mcp1, msd1, aip1, adf1, cnt6, arc2, alp7, rng9, cam2, act1, paa1, spo6, arp2, cdc3, nda3, spn2, mcp6, num1, atb2, klp9, pkl1, arc1, crn1,
ppk38, gyp3, tip1, rsp1, rga7, alp6, spo15, arc3, nuf2, alp16, arc4, ypa2, bzz1, spo4, dms1, clp1, alp11, pxl1, ubx3, gea1, rho1, myp2, rga1, cut7, vrp1,
dip1, cdc31, gfh1, cdc12, stg1, tea4, SPOM_SPBC1289.14, acp2, fic1, fus1, kin1, fim1, mid2, sfi1, rng8, rho2, rgf1, lsb5, cyk3, klp5, rid1, syp1, myo1, tbc1, mto1,
dli1, mug14

GO term: cytoskeleton organization
A process that is carried out at the cellular level which results in the assembly, arrangement of constituent parts, or disassembly of cytoskeletal structures.
Identifier: GO:0007010
Synonyms: cytoskeleton organisation
Parent terms: is a organelle organization
Child terms with annotated genes: microtubule cytoskeleton organization (68); actin cytoskeleton organization (88); cortical cytoskeleton organization (41); establishment or maintenance of cytoskeleton polarity (12); septin cytoskeleton organization (6)
